# protein-glutamine gamma-glutamyltransferase activity

Organism: Bos taurus
Source: Gene Ontology annotations
Aspect: molecular function
Evidence codes: IBA biological aspect of ancestor; IDA direct assay; IEA electronic annotation; ISS sequence or structural similarity

Catalysis of the reaction: L-glutaminyl-[protein] + L-lysyl-[protein] = [protein]-L-lysyl-N(6)-5-L-glutamyl-[protein] + NH4+. This reaction is the formation of the N6-(L-isoglutamyl)-L-lysine isopeptide, resulting in cross-linking polypeptide chains; the gamma-carboxamide groups of peptidyl-glutamine residues act as acyl donors, and the 6-amino-groups of peptidyl-lysine residues act as acceptors, to give intra- and intermolecular N6-(5-glutamyl)lysine cross-links.

Genes annotated directly (4):
- F13A1 (coagulation factor XIII A chain): enables, IEA; IBA; ISS
- TGM2 (transglutaminase 2): enables, IDA PMID:9880554; IEA; IBA
- TGM3 (transglutaminase 3): enables, IEA; IBA; ISS
- TGM7 (transglutaminase 7): enables, IEA

Genes annotated directly: enables, IEA; IBA (4):
- EPB42 (erythrocyte membrane protein band 4.2)
- TGM6 (transglutaminase 6)
- TGM5 (transglutaminase 5)
- TGM1 (transglutaminase 1)

Identifier: GO:0003810
Synonyms: fibrinoligase activity; TGase activity; transglutaminase activity
Parent terms: is a aminoacyltransferase activity; is a catalytic activity, acting on a protein
